Disease: Color Blindness, Red-Green
Species: Homo sapiens
Database: DisGeNET, all sources
UMLS: C0155016
Class: Disease or Syndrome

Score 0.3 or more (5):
- CNGA3 (cyclic nucleotide gated channel subunit alpha 3)
- GNAT2 (G protein subunit alpha transducin 2)
- PDE6H (phosphodiesterase 6H)
- ATF6 (activating transcription factor 6)
- CNGB3 (cyclic nucleotide gated channel subunit beta 3)

Score 0.1 to 0.3 (6):
- OPN1MW (opsin 1, medium wave sensitive)
- ACO2 (aconitase 2)
- FGF14 (fibroblast growth factor 14)
- OPA1 (OPA1 mitochondrial dynamin like GTPase)
- NR2E3 (nuclear receptor subfamily 2 group E member 3)
- OPA3 (outer mitochondrial membrane lipid metabolism regulator OPA3)

Score below 0.1, mostly text-mined (13):
- G6PD (glucose-6-phosphate dehydrogenase)
- COX8A (cytochrome c oxidase subunit 8A)
- TEX28 (testis expressed 28)
- F11 (coagulation factor XI)
- GDF2 (growth differentiation factor 2)
- GOLGB1 (golgin B1)
- IGHE (immunoglobulin heavy constant epsilon)
- MED1 (mediator complex subunit 1)
- OPN1LW (opsin 1, long wave sensitive)
- MBD4 (methyl-CpG binding domain 4, DNA glycosylase)
- PTCRA (pre T cell antigen receptor alpha)
- OPN1MW2 (opsin 1, medium wave sensitive 2)
- OPN1MW3 (opsin 1, medium wave sensitive 3)
